Rad52
Mus musculus, miEAA, miRTarBase mature

microRNAs (3):
- mmu-miR-3473c
- mmu-miR-883a-3p
- mmu-miR-883b-3p
